Organism: Homo sapiens
Source: miEAA, NPInter mature

microRNAs (1):
- hsa-miR-130b-3p

microRNA set: CSE1L
